# peeling skin syndrome 6

Organism: Homo sapiens
Source: GenCC gene-disease validity submissions

Genes (1):
- FLG2 (filaggrin 2): limited (autosomal recessive, Ambry Genetics); strong (autosomal recessive, Genomics England PanelApp); strong (autosomal recessive, Labcorp Genetics (formerly Invitae)) PMID:28884927 PMID:29505760; strong (autosomal recessive, G2P) PMID:28884927; 1 more

Identifier: MONDO:0054852
